# HP_MUSCLE_FIBER_SPLITTING

Organism: Homo sapiens
Source: MSigDB 2026.2.Hs, Human Phenotype Ontology

Muscle fiber splitting. Fiber splitting or branching is a common finding in human and rat skeletal muscle pathology. Fiber splitting refers to longitudinal halving of the complete fiber, while branching originates from a regenerating end of a necrotic fiber as invaginations of the sarcolemma. In fiber branching, one end of the fiber remains intact as a single entity, while the other end has several branches. [PMID:6123177]

Members (24):
- COL6A2 (collagen type VI alpha 2 chain)
- SGCG (sarcoglycan gamma)
- HSPB8 (heat shock protein family B (small) member 8)
- TRPV4 (transient receptor potential cation channel subfamily V member 4)
- TTN (titin)
- ACTA1 (actin alpha 1, skeletal muscle)
- DYSF (dysferlin)
- NEB (nebulin)
- ADSS1 (adenylosuccinate synthase 1)
- ALDOA (aldolase, fructose-bisphosphate A)
- MYOT (myotilin)
- CHRNB1 (cholinergic receptor nicotinic beta 1 subunit)
- MAP3K20 (mitogen-activated protein kinase kinase kinase 20)
- ANO5 (anoctamin 5)
- NEFH (neurofilament heavy chain)
- TPM2 (tropomyosin 2)
- CAPN3 (calpain 3)
- DNAJB6 (DnaJ heat shock protein family (Hsp40) member B6)
- PLIN4 (perilipin 4)
- TNXB (tenascin XB)
- LDB3 (LIM domain binding 3)
- FLNC (filamin C)
- ABCD3 (ATP binding cassette subfamily D member 3)
- PLEC (plectin)

Exact source: HP:0003555
